PR INTERVAL
Homo sapiens, Enrichr library GWAS Catalog 2025

Set type: genes mapped to variants associated with a trait
Resource: https://www.ebi.ac.uk/gwas

Genes (220):
SLC25A26, MED13L, CARMIL1, NFKBIA, SUB1, CCBE1, WNT11, FGF12, DSP, DTNA, CDKN1A, TCF21, CDH2, ELMO1, SMYD3, HCN4, ZFPM2, CCDC141, MACF1, ADCY5, XPO4, FGFR2, FHL2, FGF5, EFCAB5,
CAV2, ADPRHL1, BEND7, MEIS1, DERL3, HSPG2, SENP2, ZMIZ1, SCN10A, COL13A1, SPTBN1, FADS1, GAREM1, RAP2B, MPPED2, ZNF608, MAGI1, OBSCN, TSC22D2, TMEM182, HAND2, FBXO11, BNIP1, FIGN, FOXP1,
CRYAB, HDGFL1, SSPN, PRRX1, C1D, EPAS1, RASEF, CNOT1, BCAT1, AZIN1, ARHGAP26, TRPM3, PLPP7, PAM, ITGA9, RCAN2, HLX, EML4, COQ8A, HCFC2, RNF24, NCKAP5, UBE3B, KIAA1755, MAP7D1,
FREM2, NKX2-5, SCN5A, TOP1, ZC3H15, CACNA1D, CCNL1, EOMES, DPT, MYOCD, STK11, KRTCAP2, RIC8B, FAT1, FLRT2, FGFR1, SRGAP1, NR3C1, FERMT2, SKI, PLEC, CREBRF, MTUS1, CAVIN2, TESC,
GJA5, FER, MFSD2A, ARID2, SSBP3, GET4, SRD5A3, FNDC3B, ARHGEF40, PPARGC1A, ARHGAP24, TTN, MLF1, MARK3, PTK2, FGF18, BCL6, DEK, MYH11, ALDH18A1, SORBS1, CCDC7, MYH6, ZNF358, PDE3A,
CDH13, NFIA, KLHL38, MICAL2, TMEM59L, THRB, SOX5, PHLDB2, SPSB3, XPO7, EDN2, IRF8, TLE3, AFF1, DLG1, PDZRN3, FGF14, PDLIM5, SLC27A6, SLC12A7, STRN, TRAK1, CASKIN2, MYBPHL, ADRB1,
VWC2L, CAMK2D, FADS2, GJA1, BMPR2, HERPUD2, LSM3, CAB39L, TMEM26, SMOX, SYNPO2L, ZFPM1, STN1, CORO2B, ID2, SLC6A15, MKLN1, IL25, TBX5, SH3PXD2A, DNAH11, KCND3, SYNE2, PCNX3, RYR2,
SRL, RBPMS2, FRMD4B, SIPA1L2, LAMB2, ASTN2, MYOZ2, LRCH1, RBPMS, PRKCA, SEMA3A, SLC8A1, CHRM2, MYO3A, CACNA1G, MINK1, CAV1, TFEB, PRPS1L1, EXOG, TBX3, SIPA1L1, TBX20, PHF5A, ALPK3,
ATP6V0E1, DGKB, NR2F1, WT1, NR2F2, DCP1A, AKAP6, USP28, CRYBG2, TMEM198, NAV2, SLC35F1, STARD4, CDC7, DLC1, HCN1, EPS15, CSHL1, MICU2, ADGRL3
